Organism: Homo sapiens
Source: miEAA, miRWalk GO mature

microRNAs (4):
- hsa-miR-148b-3p
- hsa-miR-1-3p
- hsa-miR-335-5p
- hsa-miR-935

microRNA set: GO0034382 chylomicron remnant clearance
